Gene set: purine nucleotides degradation
Species: Homo sapiens
Database: Harmonizome dataset HumanCyc Pathways
Link: http://humancyc.org/HUMAN/NEW-IMAGE?type=PATHWAY&object=PWY-6353
Set type: pathway
Association: protein-pathway associations from curated pathways
Measurement: association by literature curation

Genes (10):
- XDH (xanthine dehydrogenase)
- GDA (guanine deaminase)
- NT5C1A (5'-nucleotidase, cytosolic IA)
- PNP (purine nucleoside phosphorylase)
- IMPDH1 (inosine monophosphate dehydrogenase 1)
- NT5C2 (5'-nucleotidase, cytosolic II)
- NT5C3A (5'-nucleotidase, cytosolic IIIA)
- IMPDH2 (inosine monophosphate dehydrogenase 2)
- NT5E (5'-nucleotidase ecto)
- ADA (adenosine deaminase)
